Organism: Mus musculus
Source: Mouse Genome Informatics, Mammalian Phenotype annotations of single-gene genotypes

Genes whose perturbation gives this phenotype (71):
- Adgb (androglobin): Adgb<tm1d(KOMP)Wtsi>/Adgb<tm1d(KOMP)Wtsi> PMID:35700329
- Agbl5 (ATP/GTP binding protein-like 5): Agbl5<tm1.2Ics>/Agbl5<tm1.2Ics> PMID:30635446
- Akap3 (A kinase anchor protein 3): Akap3<em1Hqi>/Akap3<em1Hqi> PMID:31969357
- Akap4 (A kinase anchor protein 4): Akap4<tm1Eddy>/Y PMID:12167408; Akap4<em1Hqi>/Y PMID:31969357; Akap4<em1Bbw>/Y PMID:38050179
- Arl2bp (ADP-ribosylation factor-like 2 binding protein): Arl2bp<em1Visu>/Arl2bp<em1Visu> PMID:31425546
- Armc2 (armadillo repeat containing 2): Armc2<em1Pfr>/Armc2<em1Pfr> PMID:30686508
- Atat1 (alpha tubulin acetyltransferase 1): Atat1<tm1.2Phep>/Atat1<tm1.2Phep> PMID:23748901
- Cabcoco1 (ciliary associated calcium binding coiled-coil 1): Cabcoco1<em1Gaof>/Cabcoco1<em1Gaof> PMID:37601242
- Cadm1 (cell adhesion molecule 1): Cadm1<tm1Mrkm>/Cadm1<tm1Mrkm> PMID:16612000
- Ccdc146 (coiled-coil domain containing 146): Ccdc146<em1Cya>/Ccdc146<em1Cya> PMID:38038747
- Ccdc181 (coiled-coil domain containing 181): Ccdc181<em1Qsh>/Ccdc181<em1Qsh> PMID:39245650
- Ccdc188 (coiled-coil domain containing 188): Ccdc188<em1Osb>/Ccdc188<em1Osb> PMID:39292630
- Ccdc38 (coiled-coil domain containing 38): Ccdc38<em1Cya>/Ccdc38<em1Cya> PMID:35587122
- Ccdc63 (coiled-coil domain containing 63): Ccdc63<em1Osb>/Ccdc63<em1Osb> PMID:26501274
- Cep131 (centrosomal protein 131): Cep131<Gt(CC0635)Wtsi>/Cep131<Gt(CC0635)Wtsi> PMID:24415959
- Cep70 (centrosomal protein 70): Cep70<em1Qiao>/Cep70<em1Qiao> PMID:33980814
- Cep78 (centrosomal protein 78): Cep78<em2Gpt>/Cep78<em2Gpt> PMID:36206347; Cep78<em1Xjg>/Cep78<em1Xjg> PMID:36756949
- Cetn1 (centrin 1): Cetn1<tm1.1Wbae>/Cetn1<tm1.1Wbae> PMID:23641067
- Cfap119 (cilia and flagella associated protein 119): Cfap119<em1Gaof>/Cfap119<em1Gaof> PMID:37601242
- Cfap206 (cilia and flagella associated protein 206): Cfap206<em1Yxc>/Cfap206<em1Yxc> PMID:34255152
- Cfap43 (cilia and flagella associated protein 43): Cfap43<em1Pfr>/Cfap43<em1Pfr> PMID:29449551; Cfap43<em1Fzh>/Cfap43<em1Fzh> PMID:28552195; Cfap43<em2Fzh>/Cfap43<em2Fzh> PMID:28552195
- Cfap44 (cilia and flagella associated protein 44): Cfap44<em1Fzh>/Cfap44<em1Fzh> PMID:28552195
- Cfap53 (cilia and flagella associated protein 53): Cfap53<em1Cya>/Cfap53<em1Cya> PMID:34124066
- Cfap54 (cilia and flagella associated protein 54): Cfap54<Gt(IST10309B2)Tigm>/Cfap54<Gt(IST10309B2)Tigm> PMID:26224312
- Cfap57 (cilia and flagella associated protein 57): Cfap57<em1Qsh>/Cfap57<em1Qsh> PMID:36752199
- Cfap58 (cilia and flagella associated protein 58): Cfap58<em1Fzh>/Cfap58<em1Fzh> PMID:32791035
- Cfap61 (cilia and flagella associated protein 61): Cfap61<em1Mngx>/Cfap61<em1Mngx> PMID:34792097; Cfap61<em1Yqt>/Cfap61<em1Yqt> PMID:35387802
- Cfap65 (cilia and flagella associated protein 65): Cfap65<em1Fzh>/Cfap65<em1Fzh> PMID:31501240; Cfap65<em1Yqt>/Cfap65<em1Yqt> PMID:34231842
- Cfap69 (cilia and flagella associated protein 69): Cfap69<em1Fzh>/Cfap69<em1Fzh> PMID:30415212; Cfap69<tm1b(KOMP)Wtsi>/Cfap69<tm1b(KOMP)Wtsi> PMID:29606301
- Cfap70 (cilia and flagella associated protein 70): Cfap70<em1Chnsr>/Cfap70<em1Chnsr> PMID:37352829; Cfap70<em2Chnsr>/Cfap70<em2Chnsr> PMID:37352829
- Dnaaf6rt (dynein axonemal assembly factor 6, retrotransposed): Dnaaf6rt<tm1.2Hmd>/Dnaaf6rt<tm1.2Hmd> PMID:24421334
- Dnah10 (dynein, axonemal, heavy chain 10): Dnah10<em1Yxc>/Dnah10<em1Yxc> PMID:34237282; Dnah10<em2Yxc>/Dnah10<em2Yxc> PMID:34237282
- Dnah2 (dynein, axonemal, heavy chain 2): Dnah2<em1(IMPC)Tcp>/Dnah2<em1(IMPC)Tcp> PMID:33968937
- Dnah8 (dynein, axonemal, heavy chain 8): Dnah8<em1Osb>/Dnah8<em1Osb> PMID:32619401
- Dnhd1 (dynein heavy chain domain 1): Dnhd1<em1Glin>/Dnhd1<em1Glin> PMID:34932939
- Dpcd (deleted in primary ciliary dyskinesia): Dpcd/Poll<Gt(OST280355)Lex>/Dpcd/Poll<Gt(OST280355)Lex> PMID:20080492
- Drc1 (dynein regulatory complex subunit 1): Drc1<em1Mngx>/Drc1<em1Mngx> PMID:34169321; Drc1<em2Mngx>/Drc1<em2Mngx> PMID:34169321; Drc1<em3Mngx>/Drc1<em3Mngx> PMID:34169321
- Drc7 (dynein regulatory complex subunit 7): Drc7<tm1.1Osb>/Drc7<tm1.1Osb> PMID:31961863
- Fsip2 (fibrous sheath-interacting protein 2): Fsip2<em1Nali>/Fsip2<em1Nali> PMID:34125190
- Henmt1 (HEN1 methyltransferase homolog 1 (Arabidopsis)): Henmt1<pin>/Henmt1<pin> PMID:26496356
- Hipk4 (homeodomain interacting protein kinase 4): Hipk4<tm1b(KOMP)Mbp>/Hipk4<tm1b(KOMP)Mbp> PMID:32163033
- Hoatz (HOATZ cilia and flagella associated protein): Hoatz<em1Seta>/Hoatz<em1Seta> PMID:32248064
- inft4: inft4/inft4 PMID:14711786
- Ing2 (inhibitor of growth family, member 2): Ing2<tm1.1Ccha>/Ing2<tm1.1Ccha> PMID:21124965
- Iqcg (IQ motif containing G): Iqcg<esgd12d>/Iqcg<esgd12d>; Iqcg<tm1a(EUCOMM)Wtsi>/Iqcg<tm1a(EUCOMM)Wtsi> PMID:24849454
- Irgc (immunity related GTPase cinema): Irgc<em1Osb>/Irgc<em1Osb> PMID:35618043
- Katnal2 (katanin p60 subunit A-like 2): Katnal2<m1Anu>/Katnal2<m1Anu> PMID:29136647
- Kcng4 (potassium voltage-gated channel, subfamily G, member 4): Kcng4<tm1(KOMP)Vlcg>/Kcng4<tm1(KOMP)Vlcg> PMID:27677211
- Krt19 (keratin 19): Krt19<tm1Alki>/Krt19<tm1Alki> PMID:16015579; Krt19<tm1Alki>/Krt19<+> PMID:16015579
- Lrguk (leucine-rich repeats and guanylate kinase domain containing): Lrguk<Kaos>/Lrguk<Kaos> PMID:25781171
- Lrrc46 (leucine rich repeat containing 46): Lrrc46<em1Cya>/Lrrc46<em1Cya> PMID:35955660
- Lztfl1 (leucine zipper transcription factor-like 1): Lztfl1<tm1e(KOMP)Wtsi>/Lztfl1<tm1e(KOMP)Wtsi> PMID:34023333
- Mns1 (meiosis-specific nuclear structural protein 1): Mns1<tm1Jw>/Mns1<tm1Jw> PMID:22396656
- Mtmr14 (myotubularin related protein 14): Mtmr14<tm1Ckq>/Mtmr14<tm1Ckq> PMID:30412589
- Pms2 (PMS1 homolog2, mismatch repair system component): Pms2<tm1Lisk>/Pms2<tm1Lisk> PMID:20624957
- Poc1b (POC1 centriolar protein B): Poc1b<em1Xjzha>/Poc1b<em1Xjzha> PMID:37070736
- Qrich2 (glutamine rich 2): Qrich2<em1Xdz>/Qrich2<em1Xdz> PMID:30683861
- Rabl2 (RAB, member RAS oncogene family-like 2): Rabl2<mot>/Rabl2<mot> PMID:23055941
- repro17: repro17/repro17
- repro2: repro2/repro2 PMID:16920728
- repro20: repro20/repro20
- repro3: repro3/repro3 PMID:16920728
- repro50: repro50/repro50
- Rsph6a (radial spoke head 6 homolog A (Chlamydomonas)): Rsph6a<em1Osb>/Rsph6a<em1Osb> PMID:30185526; Rsph6a<em2Osb>/Rsph6a<em2Osb> PMID:30185526
- Spag17 (sperm associated antigen 17): Spag17<tm1b(KOMP)Wtsi>/Spag17<tm1b(KOMP)Wtsi> PMID:29690537
- Spag6l (sperm associated antigen 6-like): Spag6l<tm1Jfs>/Spag6l<tm1Jfs> PMID:12167721
- Spef2 (sperm flagellar 2): Spef2<bgh>/Spef2<bgh> PMID:21715716
- swm2: swm2/swm2 PMID:16920728
- Trim41 (tripartite motif-containing 41): Trim41<tm1Osb>/Trim41<tm1Osb> PMID:35648791
- Ttc21a (tetratricopeptide repeat domain 21A): Ttc21a<em1Fzh>/Ttc21a<em1Fzh> PMID:30929735
- Ttll1 (tubulin tyrosine ligase-like 1): Ttll1<tm1Seto>/Ttll1<tm1Seto> PMID:20498047

Phenotype: short sperm flagellum
decreased length of the whiplike posterior filiform portion of the spermatozoon that provides sperm motility
Identifier: MP:0009239
Synonyms: decreased sperm flagellum length; short sperm tail; truncated sperm flagellum
Parent terms: is a abnormal sperm flagellum morphology
